# calcium:cation antiporter activity involved in regulation of postsynaptic cytosolic calcium ion levels

Organism: Homo sapiens
Source: SynGO

Annotated genes (3):
- SLC8A1 (solute carrier family 8 member A1): PMID 1700476 (nonneuron, tmmtransport, overexpression)
- SLC8A2 (solute carrier family 8 member A2): PMID 8021246 (nonneuron, generic, overexpression)
- SLC8A3 (solute carrier family 8 member A3): PMID 8798769 (nonneuron, tmmtransport, overexpression)

GO term: GO:1905060
